Organism: Homo sapiens
Source: Probes & Drugs

Targets (5):
- ADRA2A (adrenoceptor alpha 2A): biochemical pActivity 6.41
- ADRA2B (adrenoceptor alpha 2B): biochemical pActivity 6.41
- ADRA2C (adrenoceptor alpha 2C): biochemical pActivity 6.41
- HTR2A (5-hydroxytryptamine receptor 2A): biochemical pActivity 6.92
- HTR2C (5-hydroxytryptamine receptor 2C): biochemical pActivity 6.89

Compound: PD182505
